Organism: Rattus norvegicus
Source: miEAA, GO Annotations indirect mature

microRNAs (1):
- rno-miR-203a-3p

microRNA set: negative regulation of neural precursor cell proliferation (GO:2000178)
